microRNA set: positive regulation of corticotropin-releasing hormone secretion (GO:0051466)
Species: Homo sapiens
Database: miEAA, GO Annotations indirect mature

microRNAs (3):
hsa-miR-106b-5p, hsa-miR-181b-5p, hsa-miR-18a-5p
